Structure: renal cortex (part 1 of 2)
Species: Mus musculus
Database: Alliance of Genome Resources curated wild-type expression
Identifier: EMAPA:17952
Parent terms: part of metanephros
Child terms with annotated genes: cortical renal tubule (630); renal vesicle (193); comma-shaped body (168); nephrogenic zone (1502); s-shaped body (370); capillary loop renal corpuscle (172); maturing renal corpuscle (341); developing vasculature of renal cortex (2); cortical collecting duct (233); renal cortical interstitium (219); renal cortical vasculature (77); mature renal corpuscle (312); maturing nephron (838); early tubule (1307); developing capillary loop stage nephron group (728); late tubule (1660); juxtaglomerular complex (31); renal cortical lymphatics (1); kidney outer cortex (1); kidney cortex peritubular capillary (1); juxtamedullary cortex (1)
Aspect: anatomical structure
Further genes annotated only to more specific terms: 1580

Genes expressed here (1036):
- Utrn: (TS23, RNA in situ) PMID:21267068
- Got1: (TS23, RNA in situ) PMID:21267068
- Slc6a9: (TS28, knock-in reporter)
- Rps6ka2: (TS23, RNA in situ) PMID:21267068
- Gna14: (TS26, RNA in situ)
- Ccnd2: (TS26, RNA in situ)
- Slc8a1: (TS26, RNA in situ); (TS28, RNA in situ); 1 more
- Hsp90aa1: (TS23, RNA in situ) PMID:21267068
- Cldn2: (TS26, RNA in situ)
- Ntn4: (TS28, RNA in situ) PMID:10940631; (TS22, RNA in situ) PMID:10940631
- Ctf1: (TS23, immunohistochemistry) PMID:8625793
- Slc60a2a: (TS23, RNA in situ); (TS28, RNA in situ)
- Gsta4: (TS26, RNA in situ); (TS23, RNA in situ) PMID:21267068
- Tnfrsf21 (tumor necrosis factor receptor superfamily, member 21): (TS23, RNA in situ) PMID:21267068
- Aard: (TS28, RNA in situ)
- Susd2: (TS23, RNA in situ)
- Grk5: (TS28, knock-in reporter)
- Chrnb2 (cholinergic receptor nicotinic beta 2 subunit): (TS28, RNA in situ); (TS26, RNA in situ)
- Alx1: (TS23, RNA in situ)
- Ntn1: (TS23, RNA in situ) PMID:21267068
- Col18a1: (TS28, RNA in situ); (TS23, RNA in situ)
- Slc22a7 (solute carrier family 22 (organic anion transporter), member 7): (TS26, RNA in situ)
- Acat2: (TS26, RNA in situ)
- Slc16a10 (solute carrier family 16 (monocarboxylic acid transporters), member 10): (TS28, RNA in situ)
- Tjp1: (TS26, RNA in situ); (TS28, RNA in situ)
- Dld: (TS28, RNA in situ); (TS26, RNA in situ)
- Slc31a2: (TS26, RNA in situ)
- Mtmr2: (TS28, knock-in reporter)
- Cryl1: (TS25, RNA in situ); (TS28, RNA in situ); 1 more
- Slc2a4: (TS26, RNA in situ) PMID:26572137
- Ngfr: (TS26, RNA in situ)
- Ugt2b37: (TS28, RNA in situ); (TS23, RNA in situ)
- Tgfbr1: (TS28, knock-in reporter)
- Ephb4 (Eph receptor B4): (TS24, RNA in situ) PMID:7478528
- Foxc2: (TS27, RNA in situ) PMID:8325367; (TS26, RNA in situ) PMID:16498405
- Dab2: (TS26, RNA in situ); (TS28, RNA in situ)
- Slc7a8: (TS28, knock-in reporter)
- Prnp: (TS28, RNA in situ); (TS23, RNA in situ)
- Slc22a5: (TS28, RNA in situ)
- Rian: (TS23, RNA in situ) PMID:21305344; (TS23, RNA in situ) PMID:21855964
- Nfat5: (TS26, RNA in situ)
- Aldh1a3: (TS26, RNA in situ)
- Tox3: (TS23, RNA in situ) PMID:21267068
- Krt23: (TS26, RNA in situ)
- Sema5a: (TS26, RNA in situ); (TS28, knock-in reporter); 1 more
- Tnc: (TS24, immunohistochemistry) PMID:2440899; (TS27, immunohistochemistry) PMID:2440899; 1 more
- Slc45a3: (TS23, RNA in situ) PMID:21267068
- Clmn: (TS23, RNA in situ)
- Smc3: (TS23, RNA in situ) PMID:21267068
- Lyplal1: (TS28, RNA in situ)
- Tcn2: (TS23, RNA in situ); (TS28, RNA in situ)
- Dach1: (TS23, RNA in situ) PMID:21267068
- Sall2 (spalt like transcription factor 2): (TS24, RNA in situ) PMID:15226823
- Lrrn2: (TS26, RNA in situ); (TS23, RNA in situ) PMID:21267068
- Chrdl1: (TS28, RNA in situ) PMID:11401399
- Acsl1: (TS28, RNA in situ)
- Sema3a: (TS26, RNA in situ)
- Tmem176a: (TS26, RNA in situ); (TS28, RNA in situ)
- Dpf3: (TS23, RNA in situ)
- Tdg: (TS26, RNA in situ) PMID:9794235
- Acsm1: (TS23, RNA in situ); (TS28, RNA in situ)
- Pla2g7: (TS23, RNA in situ) PMID:21267068
- Ptch1: (TS27, RNA in situ); (TS23, RNA in situ); 1 more
- Clcn3: (TS22, RNA in situ) PMID:7665160
- Dstyk: (TS21, immunohistochemistry) PMID:35216141
- Shh: (TS23, RNA in situ)
- Foxo6: (TS26, RNA in situ) PMID:12857750
- Enpp2: (TS28, RNA in situ); (TS26, RNA in situ)
- Idi1: (TS23, RNA in situ) PMID:21267068
- Snai2: (TS23, RNA in situ)
- Me3: (TS23, RNA in situ); (TS28, RNA in situ)
- Frzb (frizzled-related protein): (TS23, RNA in situ) PMID:21267068
- Lsm5: (TS23, RNA in situ) PMID:21267068
- Atic: (TS23, RNA in situ) PMID:21267068
- Vwa2: (TS27, immunohistochemistry) PMID:14506275
- Slc13a3: (TS26, RNA in situ); (TS28, RNA in situ); 1 more
- Bcl6b: (TS23, RNA in situ)
- Baz2a: (TS23, RNA in situ)
- Wfdc2: (TS23, RNA in situ)
- Tpi1: (TS26, RNA in situ); (TS28, RNA in situ)
- Tbc1d1: (TS26, RNA in situ) PMID:26572137
- Lilrb4a: (TS23, RNA in situ); (TS28, RNA in situ)
- Cadm1 (cell adhesion molecule 1): (TS26, RNA in situ); (TS23, RNA in situ) PMID:21267068
- Txnl1: (TS28, RNA in situ) PMID:16438969
- Prdx1: (TS28, RNA in situ); (TS26, RNA in situ)
- Sh3rf3: (TS23, RNA in situ) PMID:21267068
- Sim1: (TS26, RNA in situ)
- Cpt1c: (TS26, RNA in situ)
- Ssbp1 (single-stranded DNA binding protein 1): (TS23, RNA in situ) PMID:21267068
- Notch1: (TS23, RNA in situ) PMID:21267068
- Znhit2: (TS28, RNA in situ) PMID:10602999
- Npr1: (TS23, RNA in situ) PMID:21267068
- Atp6ap2: (TS24, RNA in situ) PMID:15226823
- Spp1: (TS23, immunohistochemistry); (TS28, RNA in situ); 1 more
- Napsa: (TS28, RNA in situ); (TS23, RNA in situ)
- Ihh: (TS28, RNA in situ) PMID:12385751; (TS27, RNA in situ) PMID:12399320
- Ttr: (TS26, RNA in situ); (TS28, RNA in situ); 1 more
- Abr: (TS23, RNA in situ) PMID:21267068; (TS26, RNA in situ); 1 more
- Kitl: (TS23, RNA in situ)
- Cbln4: (TS23, RNA in situ)
- Emx2: (TS23, RNA in situ); (TS24, RNA in situ) PMID:9165114
- Gpr176: (TS23, RNA in situ)
- Lactb2 (lactamase, beta 2): (TS23, RNA in situ) PMID:21267068
- Ace2: (TS26, RNA in situ); (TS28, immunohistochemistry) PMID:17340620
- Adamts5: (TS23, RNA in situ)
- Farsb: (TS23, RNA in situ) PMID:21267068
- Tpm2: (TS28, RNA in situ); (TS23, RNA in situ)
- Fastkd2: (TS23, RNA in situ) PMID:21267068
- Adgrb2: (TS28, knock-in reporter)
- Ugt1a10: (TS26, RNA in situ)
- Edaradd (EDAR associated via death domain): (TS23, RNA in situ)
- Shmt1: (TS23, RNA in situ) PMID:21267068
- Fggy: (TS28, RNA in situ); (TS26, RNA in situ)
- Arc: (TS26, RNA in situ); (TS28, RNA in situ)
- Ak2: (TS23, RNA in situ) PMID:21267068
- Ppp1r3b: (TS23, RNA in situ) PMID:21267068
- Bdh2: (TS28, RNA in situ); (TS23, RNA in situ)
- Gart: (TS26, RNA in situ)
- Angpt2: (TS23, RNA in situ)
- Lmo7 (LIM domain only 7): (TS26, RNA in situ) PMID:16498405
- Lhx1: (TS26, RNA in situ); (TS23, RNA in situ); 2 more
- Mxi1: (TS23, RNA in situ)
- Vdr: (TS23, RNA in situ); (TS25, RNA in situ); 1 more
- Capn5 (calpain 5): (TS28, knock-in reporter)
- Firre: (TS23, RNA in situ) PMID:21267068
- Myl9: (TS28, RNA in situ); (TS23, RNA in situ)
- Prr5l: (TS23, RNA in situ) PMID:21267068; (TS26, RNA in situ)
- Hgd (homogentisate 1, 2-dioxygenase): (TS28, knock-in reporter) PMID:31600782
- Lipa: (TS28, immunohistochemistry) PMID:8725147; (TS28, RNA in situ) PMID:8725147
- Foxd1: (TS27, RNA in situ); (TS21, RNA in situ) PMID:21350013; 3 more
- Nfs1: (TS23, RNA in situ)
- Ctnna1: (TS28, RNA in situ); (TS26, RNA in situ)
- C1qbp: (TS28, RNA in situ); (TS23, RNA in situ)
- Ckap5 (cytoskeleton associated protein 5): (TS23, RNA in situ) PMID:21267068
- Hapln1: (TS23, RNA in situ)
- Lig1: (TS26, RNA in situ); (TS28, RNA in situ)
- Ccdc198: (TS26, RNA in situ)
- Pgf: (TS23, RNA in situ)
- Slc5a2 (solute carrier family 5 (sodium/glucose cotransporter), member 2): (TS28, RNA in situ); (TS26, RNA in situ)
- Ntrk2: (TS27, RNA in situ) PMID:8306895
- Tfap2b (transcription factor AP-2 beta): (TS23, RNA in situ)
- Lrp1: (TS23, RNA in situ) PMID:7514554
- Ostf1: (TS28, knock-in reporter) PMID:28936620
- Slc38a5: (TS26, RNA in situ)
- Serpina1c: (TS26, RNA in situ)
- Celsr2: (TS28, knock-in reporter); (TS23, RNA in situ) PMID:11850187
- Lamb1: (TS28, RNA in situ); (TS26, RNA in situ)
- Lama5: (TS26, RNA in situ)
- Slc25a13: (TS23, RNA in situ) PMID:21267068
- Bccip: (TS23, RNA in situ) PMID:21267068
- Kat2a: (TS23, RNA in situ) PMID:21267068
- Nup210: (TS22, immunohistochemistry) PMID:14697343; (TS25, RNA in situ) PMID:10469352; 1 more
- Nop2 (NOP2 nucleolar protein): (TS23, RNA in situ) PMID:21267068
- Cdh4: (TS27, RNA in situ); (TS23, RNA in situ)
- Tsc22d1 (TSC22 domain family, member 1): (TS28, RNA in situ); (TS26, RNA in situ)
- Mid1: (TS22, RNA in situ) PMID:9467009; (TS24, RNA in situ) PMID:9467009
- Vil1: (TS26, RNA in situ); (TS28, RNA in situ)
- Nr2f2: (TS23, RNA in situ)
- Gulp1: (TS23, RNA in situ)
- Arglu1: (TS28, RT-PCR) PMID:30698747
- Eya1: (TS26, RNA in situ) PMID:9020840; (TS27, RNA in situ)
- Meis1: (TS23, RNA in situ)
- Plxnb1: (TS26, RNA in situ) PMID:15661641; (TS22, RNA in situ) PMID:15661641; 1 more
- Vcan (versican): (TS23, RNA in situ)
- Mfap4 (microfibrillar-associated protein 4): (TS23, RNA in situ)
- Stxbp2: (TS25, immunohistochemistry) PMID:10469351
- Gpc3 (glypican 3): (TS23, RNA in situ)
- Gata2: (TS26, RNA in situ); (TS28, RNA in situ)
- Ptbp3 (polypyrimidine tract binding protein 3): (TS23, RNA in situ) PMID:21267068
- Arnt2: (TS23, RNA in situ) PMID:21267068
- Trim24 (tripartite motif-containing 24): (TS26, RNA in situ) PMID:10525195
- Gria4 (glutamate receptor, ionotropic, AMPA4 (alpha 4)): (TS23, RNA in situ)
- Ednra: (TS26, RNA in situ) PMID:21565284
- Esr2: (TS24, RNA in situ) PMID:10330493; (TS22, RNA in situ) PMID:10330493
- Brme1: (TS23, RNA in situ) PMID:21267068
- Frk (fyn-related kinase): (TS28, RNA in situ); (TS26, RNA in situ)
- Pcdh9: (TS28, immunohistochemistry) PMID:40650197
- Grb7: (TS28, RT-PCR) PMID:9815134; (TS22, RNA in situ) PMID:9815134
- Aff3: (TS23, RNA in situ)
- Pde8b (phosphodiesterase 8B): (TS28, RNA in situ); (TS26, RNA in situ)
- Hes3: (TS22, RNA in situ) PMID:9152013
- Cdhr1: (TS23, RNA in situ) PMID:21267068
- Kmt2e: (TS23, RNA in situ)
- Sparc (secreted acidic cysteine rich glycoprotein): (TS23, RNA in situ)
- Cux1: (TS27, RNA in situ) PMID:8840273
- Hoxa13: (TS28, RNA in situ); (TS26, RNA in situ)
- Hmga1b: (TS23, RNA in situ) PMID:21267068; (TS26, RNA in situ)
- Nampt: (TS23, RNA in situ)
- Cyp26b1 (cytochrome P450, family 26, subfamily b, polypeptide 1): (TS26, RNA in situ) PMID:32001436; (TS23, RNA in situ) PMID:32001436
- Ccnd1 (cyclin D1): (TS28, RNA in situ); (TS26, RNA in situ); 1 more
- Slc22a2 (solute carrier family 22 (organic cation transporter), member 2): (TS28, RNA in situ); (TS26, RNA in situ)
- Kank1: (TS26, RNA in situ); (TS23, RNA in situ) PMID:21267068; 1 more
- 8030497I03Rik: (TS28, RNA in situ)
- Ambp: (TS23, RNA in situ)
- Plxnb2: (TS26, RNA in situ) PMID:15661641; (TS24, RNA in situ) PMID:15661641
- Bmi1: (TS23, RNA in situ) PMID:21267068
- Rras: (TS28, immunohistochemistry) PMID:16467383
- Epb41l1: (TS23, RNA in situ) PMID:21267068
- Epha7: (TS26, RNA in situ)
- Pid1: (TS23, RNA in situ)
- Hmga1: (TS23, RNA in situ) PMID:21267068; (TS26, RNA in situ)
- S1pr3: (TS23, RNA in situ)
- Sall1: (TS23, RNA in situ); (TS26, RNA in situ) PMID:11404093
- Sgip1: (TS23, RNA in situ)
- Zfp184: (TS23, RNA in situ) PMID:21267068
- Prmt1: (TS23, RNA in situ) PMID:21267068
- Ciapin1: (TS23, RNA in situ) PMID:21267068
- Mdm2: (TS22, RNA in situ) PMID:9651526
- Nxt1: (TS23, RNA in situ) PMID:21267068
- Gjc1: (TS23, RNA in situ) PMID:21267068
- Emilin1: (TS28, RNA in situ); (TS26, RNA in situ); 1 more
- Dnajc22 (DnaJ heat shock protein family (Hsp40) member C22): (TS28, RNA in situ)
- Grik5: (TS28, knock-in reporter)
- Anp32b: (TS26, RNA in situ)
- Pkd1: (TS23, RNA in situ) PMID:10781953; (TS28, RNA in situ) PMID:10781953; 2 more
- Slc41a2: (TS26, RNA in situ)
- Il12rb2: (TS23, RNA in situ) PMID:21267068
- Cd2ap: (TS28, RNA in situ); (TS26, RNA in situ)
- Cotl1: (TS23, RNA in situ) PMID:21267068
- Cdkn1c: (TS28, RNA in situ); (TS26, RNA in situ)
- Mpp3: (TS26, RNA in situ); (TS28, RNA in situ)
- Sult1d1: (TS23, RNA in situ)
- Nr1h4: (TS28, RNA in situ); (TS23, RNA in situ)
- Arg1: (TS21, RNA in situ) PMID:12049781
- Haus3 (HAUS augmin-like complex, subunit 3): (TS23, RNA in situ) PMID:21267068
- Prpsap2: (TS23, RNA in situ) PMID:21267068
- Eps8: (TS26, RNA in situ); (TS28, RNA in situ)
- Atp1b1: (TS23, RNA in situ) PMID:21267068; (TS26, RNA in situ); 1 more
- Gpx1: (TS25, RNA in situ) PMID:15789223
- Amer1: (TS22, RNA in situ) PMID:20503382
- Casr: (TS26, RNA in situ); (TS28, RNA in situ)
- Bmp4: (TS21, RNA in situ) PMID:9056639; (TS23, RNA in situ) PMID:14656760; 1 more
- Slc27a2: (TS23, RNA in situ); (TS23, RNA in situ) PMID:21267068; 2 more
- Gstm2: (TS26, RNA in situ); (TS28, RNA in situ)
- Tle3: (TS24, RNA in situ) PMID:8989517
- Acaa1b: (TS28, RNA in situ); (TS23, RNA in situ)
- Mmrn1 (multimerin 1): (TS28, RNA in situ); (TS23, RNA in situ)
- Glul: (TS28, RNA in situ); (TS26, RNA in situ)
- Amph: (TS26, RNA in situ)
- Wdr43: (TS23, RNA in situ) PMID:21267068
- Fbp1: (TS28, RNA in situ); (TS23, RNA in situ)
- Shroom3 (shroom family member 3): (TS23, RNA in situ) PMID:21267068
- Snx5: (TS23, RNA in situ) PMID:21267068
- Anpep: (TS28, RNA in situ); (TS23, RNA in situ) PMID:21267068; 1 more
- Pcdh1: (TS23, RNA in situ) PMID:18729229; (TS28, RNA in situ) PMID:18729229
- App: (TS26, RNA in situ)
- Arnt: (TS21, RNA in situ) PMID:11025203
- Ror2: (TS22, RNA in situ) PMID:14745966
- Plekha1: (TS23, RNA in situ) PMID:21267068; (TS26, RNA in situ); 1 more
- Mapkapk2: (TS28, knock-in reporter)
- Ppm1l (protein phosphatase 1 (formerly 2C)-like): (TS26, RNA in situ)
- Optn: (TS26, RNA in situ); (TS28, RNA in situ)
- Med1: (TS28, RNA in situ) PMID:9325263
- Ptma: (TS26, RNA in situ) PMID:8866647
- Prickle2: (TS23, RNA in situ)
- Hdac6: (TS23, RNA in situ) PMID:21267068
- Fmo2: (TS23, RNA in situ); (TS28, RNA in situ)
- Haus1: (TS23, RNA in situ) PMID:21267068
- Glyctk: (TS23, RNA in situ); (TS28, RNA in situ)
- Cyp2j6: (TS28, RNA in situ)
- Adcy1: (TS26, RNA in situ)
- Stxbp6: (TS23, RNA in situ) PMID:21267068
- Tpbg (trophoblast glycoprotein): (TS23, RNA in situ) PMID:21267068
- Npr3: (TS23, RNA in situ)
- Prss8: (TS26, RNA in situ); (TS28, RNA in situ)
- Palm: (TS23, RNA in situ) PMID:21267068
- Hhex: (TS28, RNA in situ); (TS23, RNA in situ)
- Cdca2: (TS23, RNA in situ) PMID:21267068
- Fxyd2: (TS28, RNA in situ); (TS28, RT-PCR) PMID:11526196; 1 more
- Slc35b1: (TS28, RNA in situ); (TS26, RNA in situ)
- Cxadr: (TS23, RNA in situ) PMID:21267068
- Nphs1: (TS28, RNA in situ) PMID:35037469; (TS28, RNA in situ); 1 more
- Por: (TS28, RNA in situ); (TS26, RNA in situ)
- Rarb: (TS26, RNA in situ); (TS25, RNA in situ) PMID:15162516; 1 more
- Slc16a12: (TS26, RNA in situ)
- Trp53 (transformation related protein 53): (TS22, RNA in situ) PMID:9651526
- Slc9a3: (TS26, RNA in situ)
- Gprc5a: (TS26, RNA in situ)
- Ap1s3: (TS23, RNA in situ) PMID:21267068
- Slc2a9: (TS28, RNA in situ); (TS26, RNA in situ)
- Reln: (TS23, RNA in situ)
- Aqp11: (TS26, RNA in situ); (TS26, RNA in situ) PMID:20156259; 2 more
- Mal: (TS26, RNA in situ); (TS28, RNA in situ)
- Penk: (TS26, RNA in situ)
- Nat8f1 (N-acetyltransferase 8 (GCN5-related) family member 1): (TS23, RNA in situ); (TS28, RNA in situ)
- Cenpo: (TS23, RNA in situ) PMID:21267068
- Dusp5: (TS23, RNA in situ) PMID:21267068
- Fxyd6 (FXYD domain-containing ion transport regulator 6): (TS23, RNA in situ) PMID:21267068
- Sort1: (TS26, RNA in situ)
- Map2k2: (TS26, RNA in situ)
- Cutal: (TS23, RNA in situ) PMID:21267068
- Dis3l2: (TS23, RNA in situ) PMID:21267068
- Myo15b: (TS23, RNA in situ)
- Peli1: (TS23, RNA in situ) PMID:21267068
- Hnf1a: (TS24, RNA in situ) PMID:1685988
- Bcl6: (TS28, RNA in situ) PMID:9642131
- Plau: (TS26, RNA in situ); (TS28, RNA in situ)
- Hs3st3a1: (TS23, RNA in situ) PMID:21267068
- Cldn1 (claudin 1): (TS26, RNA in situ)
- Gabrd: (TS23, RNA in situ) PMID:21267068
- Ttc36: (TS23, RNA in situ)
- Tmod1: (TS28, knock-in reporter) PMID:25721257
- Hdc: (TS28, RNA in situ); (TS23, RNA in situ)
- Gpr137b (G protein-coupled receptor 137B): (TS23, RNA in situ)
- Ess2: (TS22, RNA in situ) PMID:9499415
- Hephl1: (TS28, immunohistochemistry) PMID:20685892
- C130073F10Rik: (TS26, RNA in situ); (TS28, RNA in situ)
- Col5a2: (TS23, RNA in situ)
- Lancl2: (TS23, RNA in situ) PMID:21267068
- Aldh7a1: (TS28, RNA in situ); (TS26, RNA in situ)
- Azgp1: (TS28, RNA in situ)
- Slc67a1: (TS26, RNA in situ); (TS28, RNA in situ)
- Id1: (TS23, RNA in situ)
- Wnt7b: (TS23, RNA in situ)
- Cyp1b1 (cytochrome P450, family 1, subfamily b, polypeptide 1): (TS23, RNA in situ)
- Pax8 (paired box 8): (TS23, RNA in situ); (TS24, RNA in situ) PMID:1723950
- Sox18: (TS23, RNA in situ)
- Mycn: (TS24, RNA in situ) PMID:15226823; (TS24, RNA in situ) PMID:10381566; 1 more
- Gpx3: (TS28, RNA in situ) PMID:9508085
- Igsf5 (immunoglobulin superfamily, member 5): (TS26, RNA in situ)
- Depp1: (TS26, RNA in situ)
- Ms4a6b: (TS23, RNA in situ)
- Dzip1: (TS23, RNA in situ)
- Mks1: (TS23, RNA in situ) PMID:16415886
- Aqp4: (TS26, RNA in situ)
- Aatf: (TS23, RNA in situ) PMID:21267068
- Mt1: (TS26, RNA in situ); (TS28, RNA in situ)
- Slc22a6: (TS26, RNA in situ); (TS23, RNA in situ); 2 more
- Pou3f3: (TS23, RNA in situ)
- Ptp4a3: (TS26, RNA in situ)
- Col6a1: (TS28, RNA in situ); (TS26, RNA in situ)
- Zfp7: (TS26, RNA in situ); (TS28, RNA in situ)
- Slc14a1: (TS26, RNA in situ)
- Mdk: (TS26, RNA in situ)
- Celsr1: (TS23, RNA in situ) PMID:11850187
- Agtr2: (TS27, RNA in situ) PMID:7731139
- Dis3: (TS23, RNA in situ) PMID:21267068
- Flcn: (TS28, knock-in reporter) PMID:19843504
- Pcsk9: (TS23, RNA in situ); (TS26, RNA in situ); 1 more
- Uchl5: (TS23, RNA in situ) PMID:21267068
- Itga7: (TS28, RNA in situ)
- Ctnnb1: (TS28, RNA in situ)
- Grik2: (TS26, RNA in situ); (TS23, RNA in situ) PMID:21267068
- Prkd2: (TS26, RNA in situ) PMID:16377259
- Clic5: (TS26, RNA in situ); (TS23, RNA in situ); 1 more
- Adgra3: (TS26, RNA in situ); (TS23, RNA in situ) PMID:21267068
- Dusp6: (TS23, RNA in situ)
- Tpcn1: (TS28, RNA in situ) PMID:19557428
- Gbp10: (TS23, RNA in situ) PMID:21267068
- Id3: (TS23, RNA in situ); (TS26, RNA in situ)
- Eral1: (TS23, RNA in situ)
- Pbx3: (TS21, RNA in situ) PMID:16434237
- Trmt10c (tRNA methyltransferase 10C, mitochondrial RNase P subunit): (TS26, RNA in situ)
- Adk: (TS23, RNA in situ) PMID:21267068; (TS26, RNA in situ)
- Gss (glutathione synthetase): (TS26, RNA in situ); (TS28, RNA in situ)
- Fgfr1: (TS21, immunohistochemistry) PMID:35216141; (TS26, RNA in situ)
- Npy2r: (TS23, RNA in situ)
- Hoxa10: (TS23, RNA in situ) PMID:21267068; (TS23, RNA in situ)
- Pgrmc1 (progesterone receptor membrane component 1): (TS28, RNA in situ); (TS26, RNA in situ)
- Anxa11 (annexin A11): (TS26, RNA in situ); (TS28, RNA in situ)
- Asf1a: (TS23, RNA in situ) PMID:21267068
- Pabpc6: (TS23, RNA in situ) PMID:21267068
- Ass1: (TS28, RNA in situ); (TS26, RNA in situ)
- Rrm1 (ribonucleotide reductase M1): (TS23, RNA in situ) PMID:21267068
- Mdh1 (malate dehydrogenase 1, NAD (soluble)): (TS26, RNA in situ); (TS28, RNA in situ)
- Slc25a44: (TS28, RNA in situ)
- Slc12a2: (TS23, RNA in situ) PMID:11287208; (TS23, RNA in situ) PMID:21267068; 2 more
- Slc22a13: (TS26, RNA in situ); (TS28, RNA in situ)
- Arl5a: (TS26, RNA in situ)
- Stra6: (TS21, RNA in situ) PMID:9203140
- Slc33a1: (TS28, RNA in situ); (TS26, RNA in situ)
- G6pc1: (TS28, RNA in situ) PMID:9750160; (TS27, RNA in situ) PMID:9750160
- Nid1: (TS25, RNA in situ) PMID:15162516
- Bmp7: (TS24, RNA in situ) PMID:11171333; (TS21, RNA in situ) PMID:9056639; 2 more
- Myc: (TS23, RNA in situ); (TS23, RNA in situ) PMID:21267068
- Ptpro: (TS23, RNA in situ)
- Ace: (TS23, RNA in situ); (TS26, RNA in situ); 1 more
- Hpgd: (TS23, RNA in situ); (TS28, RNA in situ)
- Col4a3: (TS23, RNA in situ)
- Nrarp: (TS23, RNA in situ) PMID:21267068
- Pds5a: (TS23, RNA in situ) PMID:21267068
- Spi1 (Spi-1 proto-oncogene): (TS23, RNA in situ)
- Tle4: (TS22, RNA in situ) PMID:8892234; (TS26, RNA in situ)
- Spp2: (TS23, RNA in situ); (TS28, RNA in situ)
- Sncaip: (TS23, RNA in situ)
- Sdhd: (TS26, RNA in situ)
- Dact1: (TS23, RNA in situ)
- Rcl1 (RNA terminal phosphate cyclase-like 1): (TS23, RNA in situ) PMID:21267068
- Six2: (TS27, RNA in situ); (TS25, immunohistochemistry) PMID:30189195
- Ppp1r3c: (TS23, RNA in situ)
- Hnf1b: (TS23, RNA in situ)
- Aldoa: (TS28, RNA in situ); (TS26, RNA in situ)
- Esrra (estrogen related receptor, alpha): (TS23, RNA in situ); (TS28, knock-in reporter)
- Nudt19: (TS26, RNA in situ); (TS28, RNA in situ)
- Zdhhc13: (TS23, RNA in situ) PMID:21267068
- Atp1a1: (TS28, western) PMID:16177003
- Slc25a30: (TS28, RNA in situ); (TS26, RNA in situ)
- Khsrp: (TS23, RNA in situ)
- Ehf: (TS23, RNA in situ)
- Fhl2: (TS23, RNA in situ)
- Gnl2: (TS23, RNA in situ) PMID:21267068
- Hopx: (TS23, RNA in situ)
- Gclc: (TS26, RNA in situ); (TS28, RNA in situ)
- Gpd1: (TS23, RNA in situ); (TS28, RNA in situ)
- Cacybp: (TS23, RNA in situ) PMID:21267068
- Ifit1: (TS26, RNA in situ); (TS28, RNA in situ)
- Fhod1: (TS23, RNA in situ) PMID:21267068; (TS26, RNA in situ); 1 more
- Cdc14a: (TS26, RNA in situ)
- Aldh1a2: (TS22, RNA in situ) PMID:9106168; (TS22, immunohistochemistry) PMID:10570467; 2 more
- Clint1: (TS23, RNA in situ) PMID:21267068
- Lix1l (Lix1-like): (TS23, RNA in situ)
- Ldhb: (TS23, RNA in situ) PMID:21267068
- Chst2: (TS26, RNA in situ)
- Parva: (TS28, RNA in situ)
- Scin: (TS28, western) PMID:9819354
- Nme1: (TS26, RNA in situ) PMID:10452942
- Tcirg1: (TS28, western) PMID:11498539
- Cspg4: (TS22, immunohistochemistry) PMID:12598306
- Fbp2: (TS23, RNA in situ)
- Pcsk5: (TS28, RNA in situ) PMID:16354705
- Pcbd1: (TS26, RNA in situ)
- Nutf2: (TS23, RNA in situ) PMID:21267068
- Agtr1a: (TS27, RNA in situ) PMID:7731139
- Aldh1l1: (TS23, RNA in situ); (TS28, RNA in situ)
- Slc13a1: (TS26, RNA in situ); (TS28, RNA in situ)
- Baiap2: (TS28, RNA in situ) PMID:21406566
- Npnt: (TS23, RNA in situ)
- Tmem100 (transmembrane protein 100): (TS23, RNA in situ); (TS27, RNA in situ)
- Cyp4a10: (TS23, RNA in situ)
- Afm: (TS26, RNA in situ); (TS28, RNA in situ)
- Podxl2: (TS22, RNA in situ) PMID:15953540; (TS24, RNA in situ) PMID:15953540
- Smad5: (TS23, RNA in situ) PMID:14656760
- Kcnh5 (potassium voltage-gated channel, subfamily H (eag-related), member 5): (TS28, knock-in reporter)
- Clcn5: (TS26, RNA in situ)
- Wscd1: (TS26, RNA in situ)
- Efnb1: (TS28, RNA in situ); (TS26, RNA in situ)
- Cdk5: (TS22, western) PMID:27479491; (TS26, western) PMID:27479491; 2 more
- Gdnf (glial cell line derived neurotrophic factor): (TS23, RNA in situ) PMID:8808409; (TS21, RNA in situ) PMID:8808409; 1 more
- Hoxa11: (TS23, RNA in situ)
- Cd24a: (TS23, RNA in situ)
- Stc2: (TS23, RNA in situ)
- Tgfb2: (TS23, RNA in situ)
- Ncam1: (TS23, RNA in situ) PMID:21267068
- Akr1c6: (TS28, RNA in situ)
- Ren1: (TS23, RNA in situ) PMID:21267068; (TS26, RNA in situ); 3 more
- Tgif1 (TGFB-induced factor homeobox 1): (TS23, RNA in situ) PMID:21267068
- Gsta1: (TS28, RNA in situ); (TS27, RNA in situ)
- Spry4: (TS23, RNA in situ) PMID:21267068
- Pecam1: (TS26, RNA in situ); (TS28, RNA in situ); 1 more
- Utp4: (TS23, RNA in situ) PMID:21267068
- Svopl: (TS23, RNA in situ) PMID:21267068; (TS23, RNA in situ)
- Osr2: (TS23, RNA in situ)
- Clrn3: (TS26, RNA in situ); (TS28, RNA in situ)
- Bcl2l11: (TS23, RNA in situ) PMID:21267068
- Mrps30 (mitochondrial ribosomal protein S30): (TS23, RNA in situ) PMID:21267068
- Rras2: (TS28, immunohistochemistry) PMID:16467383
- Eci2: (TS26, RNA in situ); (TS28, RNA in situ)
- Ptger4: (TS28, RNA in situ) PMID:35037469
- Lyve1: (TS28, immunohistochemistry) PMID:21181199
- Ccdc86: (TS23, RNA in situ)
- Gmnn (geminin): (TS23, RNA in situ) PMID:21267068
- Fscn1: (TS22, RNA in situ) PMID:15465486
- Cxxc4: (TS26, RNA in situ)
- Aldh9a1: (TS28, RNA in situ); (TS26, RNA in situ)
- Folr1: (TS26, RNA in situ); (TS28, RNA in situ)
- Irs2: (TS23, RNA in situ) PMID:21267068
- Stc1: (TS26, RNA in situ); (TS23, RNA in situ) PMID:21267068
- Mgp: (TS23, RNA in situ); (TS26, RNA in situ); 1 more
- Idh1: (TS26, RNA in situ); (TS28, RNA in situ)
- Tshz3: (TS23, RNA in situ)
- Tfdp1: (TS26, RNA in situ) PMID:9000141
- Kcnj15: (TS28, RNA in situ); (TS26, RNA in situ)
- Prrx1: (TS23, RNA in situ)
- Timm9 (translocase of inner mitochondrial membrane 9): (TS23, RNA in situ) PMID:21267068
- Mtcl1: (TS28, RNA in situ); (TS26, RNA in situ)
- Slc52a3: (TS23, RNA in situ)
- Phf14: (TS23, RNA in situ) PMID:21267068
- Ywhaq (tyrosine 3-monooxygenase/tryptophan 5-monooxygenase activation protein theta): (TS23, RNA in situ)
- Etl4: (TS23, RNA in situ) PMID:26678520
- Kremen1: (TS26, RNA in situ)
- Wdr11: (TS23, RNA in situ) PMID:21267068
- Strap: (TS23, RNA in situ) PMID:21267068
- Mogat2: (TS23, RNA in situ)
- Igf2bp1: (TS23, RNA in situ) PMID:21267068
- Vip (vasoactive intestinal polypeptide): (TS23, RNA in situ)
- Slc20a1 (solute carrier family 20, member 1): (TS23, RNA in situ) PMID:21267068
- Itga3: (TS26, RNA in situ); (TS28, RNA in situ)
- Aqp2 (aquaporin 2): (TS28, RNA in situ); (TS26, immunohistochemistry) PMID:33252660; 3 more
- Ca15: (TS26, RNA in situ); (TS28, RNA in situ)
- Atp6v1a: (TS28, western) PMID:11498539
- Ap1m2: (TS28, RNA in situ)
- Ugt1a6b: (TS26, RNA in situ); (TS28, RNA in situ)
- Id2: (TS23, RNA in situ)
- Tmem72: (TS23, RNA in situ)
- Gpx6: (TS28, RNA in situ); (TS26, RNA in situ)
- Acox1: (TS28, RNA in situ); (TS26, RNA in situ)
- Col23a1: (TS23, RNA in situ)
- Tdrd5: (TS23, RNA in situ); (TS28, RNA in situ)
- Dkk1 (dickkopf WNT signaling pathway inhibitor 1): (TS23, RNA in situ); (TS26, RNA in situ); 2 more
- Cd55b: (TS26, RNA in situ)
- Aqp3: (TS28, RNA in situ)
- Krt7: (TS26, RNA in situ); (TS28, RNA in situ)
- Smc2: (TS23, RNA in situ) PMID:21267068
- Ptch2: (TS28, knock-in reporter)
- Ube4b: (TS28, RNA in situ); (TS26, RNA in situ)
- Cdca3 (cell division cycle associated 3): (TS23, RNA in situ) PMID:21267068
- Gprc5c: (TS28, RNA in situ); (TS26, RNA in situ)
